Phenotype: increased cellular succinate level
Species: Schizosaccharomyces pombe
Database: PomBase single-locus phenotype annotations
Description: A cell phenotype observed in the vegetative growth phase of the life cycle in which the amount of succinate measured in a cell is higher than normal.
Identifier: FYPO:0006959
Synonyms: increased cellular succinate level during vegetative growth; increased cellular succinate(2-) level
Parent terms: is a increased level of substance in cell during vegetative growth

Genes whose perturbation gives this phenotype (1):
- cwh43 (glycosylceramide biosynthesis protein): cwh43-G753R (amino_acid_mutation, Not assayed or wild type, Other) PMID:30072439
